Organism: Mus musculus
Source: RegNetwork

Targets (1):
- Ewsr1 (Ewing sarcoma breakpoint region 1)

Regulator: Dedd (death effector domain-containing)
